Organism: Dictyostelium discoideum
Source: Gene Ontology annotations
Aspect: biological process
Evidence codes: IDA direct assay

Genes annotated directly (1):
- cycB (G2/M-specific cyclinB): involved in, IDA (part of mitotic metaphase) PMID:39329697

Further genes annotated to more specific terms (9):
- lis1 (WD40 repeat-containing protein)
- aarA (hypothetical protein)
- sun1 (SUN domain-containing protein 1)
- DDB_G0289429 (hypothetical protein)
- aurK (Aurora family protein kinase)
- nudE (Lis-interacting protein)
- vinA (vinculin A)
- DDB_G0270446 (hypothetical protein)
- kif9 (kinesin family member 9)

GO term: microtubule organizing center localization
Any process in which the microtubule organizing center is transported to, and/or maintained in, a specific location within the cell.
Identifier: GO:0061842
Synonyms: MTOC localization
Parent terms: is a cellular process; is a localization
Child terms with annotated genes: centrosome localization (9)
